Organism: Homo sapiens
Source: miEAA, NPInter mature

microRNAs (1):
- hsa-miR-30e-3p

microRNA set: FAM47E
